NOBOX (NOBOX oogenesis homeobox)
Homo sapiens, ChEA3 tissue library, retina

Content: genes co-expressed with the factor in samples of this tissue

Co-expressed genes (300):
AK4P6, RP11-350E12.6, RP11-815I9.3, RP11-274J15.2, RP11-757G14.3, RP11-396C23.3, RP11-438N5.4, NAP1L4P2, RPL7P35, SLC29A4P2, SIGLEC27P, RP1-52D1.1, RP11-390F10.3, TPT1P7, IGHV3-33-2, RP11-110F24.1, RP3-477M7.6, IGHVIII-13-1, GS1-594A7.5, OR4K6P, RP11-467L19.11, CHCT1, KRT128P, OR4C16, SPACA5B,
RPS18P6, CSHL1, RP11-745A24.3, AC114737.3, SPATA31E2P, OR4S1, CYP4F23P, SLC20A1P3, OR4H12P, FAM187B, BPIFB1, RP11-434D2.11, MRPS23, GS1-388B5.3, OR7E155P, FAM149B1P1, TRIM43, OR8F1P, RP4-717M23.2, RP1-20N18.4, FAM74A3, TENT5D, RP11-813N20.2, AC093166.1, HLFP1,
DBX2, MAGEA4, SLC30A8, TNP2, RP11-288G3.4, KRTAP2-5P, RP4-725G10.3, OR5M1, RP1-232L22__B.1, F11, SLC25A3P1, C3orf85, GAS2L1P1, ATP5PD, SMPD4P2, RP13-228J13.9, BANF2, KIF2B, CTD-2350C19.5, DSCR4, SPATA31A3, TVP23BP1, SOCS5P1, DSCR8, SERBP1P3,
HSD17B7P1, STRA8, RP11-260N14.1, IGHV3-22, AC103563.6, OR6C73P, RP11-223J15.2, OR4F8P, RPL23AP26, OR10J8P, AC008984.6, IGHVIII-38-1, OR4C49P, RPL39P40, KRTAP7-1, NUTF2P6, CTAGE13P, AC073325.2, RP11-126O22.9, FAM236A, FXYD4, AP000403.3, OR8V1P, RP11-641C17.2, RP11-63E5.1,
RP11-402L1.12, FTLP14, WNT8A, DEFB110, RP11-126O22.10, RP11-118H4.3, SMC1B, RP11-126O22.7, DHRS7B, MTCYBP31, KANK3, AC010468.3, HBQ1, HSPB3, KATNBL1P2, TREML3P, RP11-136I13.2, TMEM91, CRELD2, ALOX15, RP11-235D19.4, RP11-126O22.1, AC010095.6, RP11-719K4.3, RP11-215A19.2,
OR5AQ1P, RP11-760D2.9, RP1-127L4.10, PHKBP1, MTCO1P49, TNNC1, TRAV39, WFDC1, RNASET2, PLA1A, CTD-2114J12.1, CYP11B2, SPRR2C, ARL2BPP1, ATPAF2, MYBPHL, PNPLA4, CT47A11, OR7A18P, AC136616.3, PRR13P7, RP11-528A4.3, SOCS2P1, AADACL4, GRAMD2A,
GEMIN8P2, ART2P, LYRM4, TPD52L1, PRAMEF35P, ZNF519P2, CCNP, RP11-126O22.11, CLDN22, CSKMT, BOD1L2, RP11-126O22.4, RP11-219G17.6, RP11-81M19.1, FAM47A, DMGDH, RP11-126O22.5, FTHL17, RP1-90J4.2, RP11-809F4.4, RP11-126O22.3, FTH1P14, RP11-126O22.6, NPW, RHOXF1P3,
AC079325.5, PIEZO1P1, RP11-432L12.1, RP11-810K23.7, RP4-608O15.4, SNRPEP5, TIMM8BP2, CTD-2206G10.2, RP11-814M22.2, L3MBTL4, TBC1D27P, RPL12P10, FAM166AP2, MBD3L3, RINL, OR7E102P, TRAV12-3, RP11-126O22.8, OR5M5P, SAXO1, RP11-126O22.2, ADTRP, IGHV3-30-2, HMGB1P44, MRPS33,
RP11-432M8.2, OR10H2, TUBB8P11, RP11-672F9.1, IGLV2-5, APOC4, AF254982.2, NMNAT1P2, CTD-2616J11.15, HAS1, COX6CP16, CH507-145C22.2, HAO2, CTD-2195M18.2, LARP1BP3, MTND4LP19, B4GALNT2P1, AC006116.14, UBTFL10, DMBX1, RP11-267M23.7, IGHV3-29, TRIM65, TPM3P3, FRG2LP,
OR5B15P, MSGN1, KCNS3, RP1-20N18.10, TMEM14B, MAGEB6B, OR2U1P, RP11-118M12.2, RAMP1, KRTAP13-5P, MEIOB, TBC1D3H, PRAMEF30P, AP000349.1, AP000349.2, SLC17A2, GSTZ1, KLC3, CFAP68, MTND4LP31, OR51J1, TMEM174, RP11-738O11.9, CH507-254M2.4, AWAT2,
ITLN2, RPL23AP10, SLC25A20P1, CD320, PRSS3, CYCSP53, NWD1, AC105339.1, NUDT7, C1QTNF5, CTD-2200P10.1, OR4K16P, LRMDA, PLAC9, FYB2, HBZ, ABCC6, SMPDL3B, SLC38A11, AC005682.6, COG2, ABCD1P5, LGALS12, LRCOL1, NDUFB4P12,
CCDC187, USP17L22, ELL2P3, ZNF72BP, PABPC1P9, AL591704.7, RP11-68E19.1, AC073135.4, YWHABP1, ASB12, ZNF209P, PRAMEF6, RP11-632K21.3, IFNWP15, LEPROTL1, PHKBP2, AC004866.3, NKPD1, AF121897.4, PRAMEF31P, APOC1, MGAT4D, OR10A6, FRMD1, TRAJ51
